Gene list: IGFBP7-AS1
Species: Homo sapiens
Database: Enrichr library lncHUB lncRNA Co-Expression
Set type: genes whose expression correlates most with the named gene across public RNA-seq samples
Resource: https://amp.pharm.mssm.edu/lnchub/

Genes (100):
- ADGRL4 (adhesion G protein-coupled receptor L4)
- ARHGAP24 (Rho GTPase activating protein 24)
- ARHGEF15 (Rho guanine nucleotide exchange factor 15)
- BCL6B (BCL6B transcription repressor)
- BDH2 (3-hydroxybutyrate dehydrogenase 2)
- BICC1 (BicC family RNA binding protein 1)
- C1QTNF5 (C1q and TNF related 5)
- CAVIN3 (caveolae associated protein 3)
- CCDC198 (coiled-coil domain containing 198)
- CCM2L (CCM2 like scaffold protein)
- CD93 (CD93 molecule)
- CDH5 (cadherin 5)
- CLEC14A (C-type lectin domain containing 14A)
- CLIC4 (CLIC family member 4)
- CLTRN (collectrin, amino acid transport regulator)
- CNDP2 (carnosine dipeptidase 2)
- COL18A1 (collagen type XVIII alpha 1 chain)
- COL4A1 (collagen type IV alpha 1 chain)
- COL4A2 (collagen type IV alpha 2 chain)
- CRIM1 (cysteine rich transmembrane BMP regulator 1)
- CRYZ (crystallin zeta)
- CYB5R3 (cytochrome b5 reductase 3)
- CYS1 (cystin 1)
- DAB2 (DAB adaptor protein 2)
- DIPK2B (divergent protein kinase domain 2B)
- DLL4 (delta like canonical Notch ligand 4)
- ECSCR (endothelial cell surface expressed chemotaxis and apoptosis regulator)
- EFEMP2 (EGF-like fibulin extracellular matrix protein 2)
- EMCN (endomucin)
- ENG (endoglin)
- ESAM (endothelial cell adhesion molecule)
- EXOC3L2 (exocyst complex component 3 like 2)
- FAM149A (family with sequence similarity 149 member A)
- FBXO17 (F-box protein 17)
- FHL5 (four and a half LIM domains 5)
- FLT1 (fms related receptor tyrosine kinase 1)
- FLT4 (fms related receptor tyrosine kinase 4)
- FXYD2 (FXYD domain containing ion transport regulator 2)
- FXYD6-FXYD2 (FXYD6-FXYD2 readthrough)
- GALNT14 (polypeptide N-acetylgalactosaminyltransferase 14)
- GIMAP6 (GTPase, IMAP family member 6)
- GJA4 (gap junction protein alpha 4)
- GLIS2 (GLIS family zinc finger 2)
- GNG11 (G protein subunit gamma 11)
- GPR4 (G protein-coupled receptor 4)
- GUCY1B1 (guanylate cyclase 1 soluble subunit beta 1)
- HEYL (hes related family bHLH transcription factor with YRPW motif like)
- HNF1B (HNF1 homeobox B)
- HOGA1 (4-hydroxy-2-oxoglutarate aldolase 1)
- HOXD8 (homeobox D8)
- HYAL2 (hyaluronidase 2)
- IGFBP7 (insulin like growth factor binding protein 7)
- ILK (integrin linked kinase)
- ITGA1 (integrin subunit alpha 1)
- ITM2B (integral membrane protein 2B)
- KL (klotho)
- LDB2 (LIM domain binding 2)
- LDLRAD2 (low density lipoprotein receptor class A domain containing 2)
- LEPROT (leptin receptor overlapping transcript)
- LHFPL6 (LHFPL tetraspan subfamily member 6)
- LRRC32 (leucine rich repeat containing 32)
- MMRN2 (multimerin 2)
- NOTCH4 (notch receptor 4)
- NR2F2 (nuclear receptor subfamily 2 group F member 2)
- NRIP2 (nuclear receptor interacting protein 2)
- NRP1 (neuropilin 1)
- PCDH12 (protocadherin 12)
- PECAM1 (platelet and endothelial cell adhesion molecule 1)
- PKD2 (polycystin 2, transient receptor potential cation channel)
- PKHD1 (PKHD1 ciliary IPT domain containing fibrocystin/polyductin)
- PLVAP (plasmalemma vesicle associated protein)
- POFUT4 (protein O-fucosyltransferase 4)
- PREPL (prolyl endopeptidase like)
- RAB11FIP3 (RAB11 family interacting protein 3)
- RAB11FIP5 (RAB11 family interacting protein 5)
- RAMP2 (receptor activity modifying protein 2)
- RBPMS (RNA binding protein, mRNA processing factor)
- RCBTB2 (RCC1 and BTB domain containing protein 2)
- RIPOR1 (RHO family interacting cell polarization regulator 1)
- ROBO4 (roundabout guidance receptor 4)
- SEC14L6 (SEC14 like lipid binding 6)
- SLC16A12 (solute carrier family 16 member 12)
- SLC16A4 (solute carrier family 16 member 4)
- SLC22A2 (solute carrier family 22 member 2)
- SLC39A13 (solute carrier family 39 member 13)
- SLC3A1 (solute carrier family 3 member 1)
- SNRK (SNF related kinase)
- SNX29 (sorting nexin 29)
- STARD8 (StAR related lipid transfer domain containing 8)
- SYNPO (synaptopodin)
- TCN2 (transcobalamin 2)
- TEK (TEK receptor tyrosine kinase)
- TIE1 (tyrosine kinase with immunoglobulin like and EGF like domains 1)
- TM4SF18 (transmembrane 4 L six family member 18)
- TMEM140 (transmembrane protein 140)
- TMEM204 (transmembrane protein 204)
- TMEM88 (transmembrane protein 88)
- TNFSF12 (TNF superfamily member 12)
- TNS1 (tensin 1)
- TRABD2B (TraB domain containing 2B)
